Organism: Mus musculus
Source: miEAA, miRTarBase mature

microRNAs (19):
mmu-miR-466p-5p, mmu-miR-466a-5p, mmu-miR-466p-3p, mmu-miR-466c-3p, mmu-miR-466f-3p, mmu-let-7b-5p, mmu-miR-511-3p, mmu-miR-1264-3p, mmu-miR-329-3p, mmu-miR-466o-3p, mmu-miR-466b-3p, mmu-miR-1198-5p, mmu-miR-466e-5p, mmu-miR-466i-3p, mmu-miR-1187, mmu-miR-466m-3p, mmu-miR-9-5p, mmu-miR-467f, mmu-miR-362-3p

microRNA set: Klf8
